# vocal fold

Organism: Homo sapiens
Source: Harmonizome dataset TISSUES Text-mining Tissue Protein Expression Evidence Scores
Set type: tissue
Association: protein-tissue associations from automated text-mining of biomedical literature
Measurement: association by text-mining

Either of two pairs of folds of mucous membrane projecting into the larynx. (BRENDA Tissue and Enzyme Source Ontology, BTO_0005084)

Genes (191):
PDPN, GDAP1, FRYL, MATR3, LVRN, MEOX2, FRY, PDE8B, DCN, HAS2, FMOD, ATP12A, ATP4A, VCP, FN1, NCBP3, MOCS2, ELN, TEF, NOTCH1, TRPV4, RIMS3, HAS3, PTH, CDAN1,
PRX, MTMR2, TG, B3GNT4, HS3ST3A1, LAX1, FBXL15, SBF2, SIRPA, HAS1, NCOA1, ENO1, FGF2, DOK7, TMEM245, MPZ, CALCA, OAF, USB1, TDP1, MMP1, VMAC, SMUG1, SPTLC1, WDFY2,
MYH13, ARHGEF10, ABLIM1, MYOT, APBA2, PGRMC1, COX5A, TAC1, IRF6, CANX, MYH6, VCAN, EGF, HSF4, CD44, MFN2, HK3, SLC17A5, MUSK, CA3, ECM1, FBRS, PTGS2, GALNS, DPM1,
HYAL2, OCM2, OCM, NF1, TGFB1, PDLIM2, ALG1, XPA, LCTL, MED25, SEPTIN1, HS3ST1, MMP2, KRT14, SKP2, MAEA, MMP9, PTEN, MYOG, TIMP4, IDS, HPD, MMP8, SOX13, APTX,
ERCC6, SETX, MUC15, HEXB, CD68, EGR2, CD6, CCN2, NOCT, DCTN1, ARR3, TOMM20, SERPINB3, CST7, GABRD, MAL, S100A4, CD2BP2, FLNC, ATXN3, THEM5, COPA, ULBP3, SGTA, IL1B,
MEFV, EMILIN1, GNPTAB, CPSF4, CTPS1, COL6A3, NLRP1, PDZD4, FUT8, TIMD4, SBDS, TBX4, PMP22, SARS1, ZNF135, LGALS7B, GPC3, KIF1B, FBXO17, ELP1, MET, TP53, MBD1, GJB1, THEM4,
FANCB, SEPTIN9, FGG, ANK1, SLC12A6, TGM1, ACOT13, SPTBN1, PTS, WRNIP1, ATXN2, MSH2, MMP14, LITAF, HYAL1, MYH1, AQP3, MASP1, TPBG, SCGB1D1, BIRC5, SRY, CDH1, NPY, CA10,
ASAH1, ACHE, LAMA3, GDNF, FLAD1, EIF4E, ITGB1, METTL13, TWNK, SETD2, VEGFA, GNE, DHH, HBA2, ZNF77, LYVE1
